Organism: Sus scrofa
Source: Gene Ontology annotations
Aspect: molecular function
Evidence codes: IBA biological aspect of ancestor; IEA electronic annotation

Genes annotated directly (4):
- FAF2 (Fas associated factor family member 2): enables, IEA
- ANGPTL4 (angiopoietin like 4): enables, IBA; IEA
- APOC3 (apolipoprotein C3): enables, IBA; IEA
- ANGPTL3 (angiopoietin like 3): enables, IEA

Further genes annotated to more specific terms (2):
- ANXA1 (annexin A1)
- ANXA2 (annexin A2)

GO term: lipase inhibitor activity
Binds to and stops, prevents or reduces the activity of a lipase, an enzyme that catalyzes of the hydrolysis of a lipid.
Identifier: GO:0055102
Parent terms: is a enzyme inhibitor activity
Child terms with annotated genes: phospholipase inhibitor activity (3)
